Gene list: Cyst of kidney, acquired
Species: Homo sapiens
Database: Enrichr library PheWeb 2019
Set type: genes mapped to variants associated with a trait
Resource: http://pheweb.sph.umich.edu/

Genes (19):
- APLNR (apelin receptor)
- ARHGAP40 (Rho GTPase activating protein 40)
- CENPC (centromere protein C)
- CPED1 (cadherin like and PC-esterase domain containing 1)
- CSMD1 (CUB and Sushi multiple domains 1)
- EVA1A (eva-1 homolog A, regulator of programmed cell death)
- FAM20C (FAM20C golgi associated secretory pathway kinase)
- FRMD1 (FERM domain containing 1)
- GPR75-ASB3 (GPR75-ASB3 readthrough)
- GRIK2 (glutamate ionotropic receptor kainate type subunit 2)
- ING3 (inhibitor of growth family member 3)
- KANK1 (KN motif and ankyrin repeat domains 1)
- LRRC4C (leucine rich repeat containing 4C)
- LRRC55 (leucine rich repeat containing 55)
- NABP1 (nucleic acid binding protein 1)
- NAV2 (neuron navigator 2)
- NCK2 (NCK adaptor protein 2)
- SPHK1 (sphingosine kinase 1)
- TENM3 (teneurin transmembrane protein 3)
